Gene class: Lactose biosynthesis
Species: Homo sapiens
Database: Human Protein Atlas

Genes (1):
- LALBA (lactalbumin alpha)
